# interpeduncular nucleus tegmentum

Organism: Danio rerio
Source: ZFIN single-gene phenotypes, by affected structure or process
Aspect: zebrafish anatomy

Genes whose perturbation gives this phenotype (5):
- sema3d (sema domain, immunoglobulin domain (Ig), short basic domain, secreted, (semaphorin) 3D): (structure) AB + MO1-sema3d ZDB-PUB-070210-30
- npc2.1 (NPC intracellular cholesterol transporter 2, tandem duplicate 1): (vacuolated) npc2.1<waw302/waw302> (TL) ZDB-PUB-210515-9
- nrp1a (neuropilin 1a): (structure) AB + MO2-nrp1a ZDB-PUB-070210-30
- wif1 (wnt inhibitory factor 1): (innervation process quality) hd1Tg + MO1-wif1 + MO2-wif1 ZDB-PUB-200403-92
- daam1a (dishevelled associated activator of morphogenesis 1a): (innervation process quality) WT + MO2-daam1a ZDB-PUB-130927-28; (innervation process quality) rw0110bTg + MO2-daam1a ZDB-PUB-130927-28

Identifier: ZFA:0000903
Parent terms: is a tegmental nucleus; part of tegmentum
